Organism: Homo sapiens
Source: Harmonizome dataset TISSUES Text-mining Tissue Protein Expression Evidence Scores
Set type: tissue
Association: protein-tissue associations from automated text-mining of biomedical literature
Measurement: association by text-mining

Genes (204):
PTH, MEN1, CASR, CDC73, CALCA, FGF23, RET, VDR, GCM2, PTHLH, ALPG, ALPL, ALPP, KL, CHGA, BGLAP, GAST, CCND1, TG, EMP1, NPSR1, CYP27B1, MGAM, CARS1, TBX1,
PTH1R, HOXA3, ANXA2, BSPRY, SST, FOXN1, CDKN2C, KNTC1, CDKN1B, CHGB, AIRE, ALB, PHEX, GCG, INS, RBBP5, LRP2, PYGM, SPINK1, PCNA, PPP2R5B, CSDE1, POMC, TRPV5, AKT1S1,
GALNT3, PAX9, IGF1, JUND, MKI67, PPY, GC, PAX1, ACP3, TBCE, GNAS, FGFR1, CGB7, REN, CGB5, TCF4, SYP, CGB3, ORC2, CGB8, FGF1, NLRP5, TCHP, RNF115, FBN2,
EYA1, SCG2, PLCB3, CDC50CP, TPO, GPRC6A, MTDH, PTER, MRGPRX2, COL1A2, SMUG1, FLAD1, RNF19A, NKX2-1, FGF3, PDXP, SOST, FAXDC2, RTP2, FHDC1, RIPPLY3, GATA3, GFRA4, ZBTB48, HIRA,
CTNNB1, THRAP3, TP53, INTS6, HOXB3, ATP11C, NF1, CALM3, CALM2, CALM1, PRL, POLI, CDC50B, GNA11, DNAH8, FAM20B, C1QBP, KLK6, LEO1, SOX3, BIRC6, SLC20A2, AP2S1, HRAS, CRKL,
EIF4EBP3, ANO4, EVA1A, COMMD5, GHRH, FRRS1L, SCG3, KDM5D, SDHD, C19orf48P, SNTG2, RNF40, EGFR, INSC, BFAR, POT1, TNFRSF11B, CDC50A, HOXD3, ICA1, TRPV6, SIX1, ZNF74, SDHB, HRH2,
CRTAC1, FAM20A, EPHA10, SPTA1, FMNL3, PRKAR1A, KCNJ16, ACTB, AVP, TERT, LGALS3, CTR9, CALCB, RNF20, GNA15, CDH17, NLE1, LTO1, STC1, NOTCH1, TRH, ANO3, CDKN2B, ITPA, GSC2,
KMT2B, GRID2IP, ITGA2, FGFR2, CDK6, KCNA3, HOXC8, POLK, DAAM2, RB1, PAX8, ALX1, DEFA1, LECT2, RPE65, KHSRP, ENG, CYP2R1, DNTT, FDXR, GRM8, GNAQ, CNOT8, CDKN2D, F10,
CRABP1, CCND3, OCM2, EDN1

Gene set: parathyroid gland
Any of usually four small endocrine glands that are adjacent to or embedded in the thyroid gland and produce parathyroid hormone. (BRENDA Tissue and Enzyme Source Ontology, BTO_0000997)
